Organism: Homo sapiens
Source: Enrichr library HuBMAP ASCTplusB augmented 2022
Set type: marker genes of a cell type
Resource: https://hubmapconsortium.github.io/ccf-asct-reporter/

Genes (109):
CD40, CYBB, TNFRSF13B, GFUS, CD24, CD22, FCGR2B, NDUFA3, FGD2, ZNF581, CD86, SLC12A3, AURKAIP1, IGHG3, NDUFA11, NAPSB, SPIB, EMD, TNFRSF13C, TMEM179B, IGKV4-1, IGHGP, TCL1A, HLA-DRB3, LILRB1,
IGHV3-23, CD79B, AIM2, MS4A7, IGLV3-21, MRPS21, HLA-DRA, XBP1, MOB3B, BABAM1, IGLV3-1, IGLC2, COX4I1, ETHE1, IGKC, IGLV3-19, IGLV2-11, CINP, IGLV3-25, CCL22, BLNK, IFI30, IGHV3-7, IGHV5-51, HLA-DPB1,
FCRLA, ZNF860, FKBP11, IGHV3-74, CLEC17A, IGHD, TLR10, MZB1, DALRD3, IGHV1-18, ZDHHC12, IGHA2, BANK1, JCHAIN, NIP7, IGHG1, IGHV4-39, SYK, IGLL5, HLA-DQB1, HLA-DOA, JTB, IGLC3, SEC11C, CSF2RB,
MRPL4, CCR6, IGHA1, IGLV2-8, TRADD, DERL3, IGHE, HLA-DRB1, IGLV1-51, HLA-DPA1, IGKV1-5, IGKV3-15, DDT, IGLV2-23, ADAM28, HDHD3, CIITA, RPS19BP1, IGHG2, LRRK2, MYDGF, IGKV3-20, MRPS18B, IGLV2-14, IGHV3-21,
HLA-DMB, SSR4, FCER2, MRPL55, FAM162A, IGLC1, MS4A1, CD19, UBE2L6

Set: Plasma cell - Thoracic Thymus
